# Peroxisome

Organism: Caenorhabditis elegans
Source: WormEnrichr library KEGG 2019
Set type: genes taking part in a curated pathway

Genes (76):
acl-7, acox-1.1, acox-1.2, acox-1.3, acox-1.4, acox-1.5, acox-1.6, acox-3, acs-13, acs-15, acs-16, acs-17, acs-18, acs-2, acs-3, acs-4, acs-5, ads-1, agxt-1, B0395.3, C15B12.1, C24A3.4, ctl-1, ctl-2, ctl-3,
daao-1, daf-22, ddo-1, ddo-2, ddo-3, dhrs-4, dhs-13, dhs-28, ech-4, F25E2.3, F32D8.13, F41E6.5, F41E7.6, F58A6.1, fard-1, gstk-1, gstk-2, hacl-1, idh-1, idh-2, maoc-1, mlcd-1, mvk-1, ndx-9, phyh-1,
pmp-1, pmp-2, pmp-3, pmp-4, prx-10, prx-11, prx-12, prx-13, prx-14, prx-19, prx-2, prx-3, prx-5, pxmp-4, sod-1, sod-2, sod-3, sod-4, sod-5, T18D3.9, T20B3.1, xdh-1, Y25C1A.13, Y71G12B.10, ZK550.6,
ZK892.4
